# GO0031489 myosin v binding

Organism: Mus musculus
Source: miEAA, miRWalk GO mature

microRNAs (4):
mmu-miR-136-5p, mmu-miR-149-5p, mmu-miR-758-3p, mmu-miR-7b-5p
